GO term: SH3 domain binding
Species: Canis lupus familiaris
Database: Gene Ontology annotations
Description: Binding to a SH3 domain (Src homology 3) of a protein, small protein modules containing approximately 50 amino acid residues found in a great variety of intracellular or membrane-associated proteins.
Identifier: GO:0017124
Parent terms: is a protein domain specific binding
Aspect: molecular function
Evidence codes: IEA electronic annotation

Genes annotated directly: enables, IEA (41):
FMN1, SH3BP5L, AFAP1L2, UVRAG, SH3BP2, KHDRBS1, HIP1R, QTRT1, AFAP1, NOXA1, DENND1A, ARHGAP31, EVL, CBLB, ABI2, CBLC, GPX1, CRB3, SYNJ2, VASP, SYNJ1, WASF2, ENAH, ABI3, CBL,
HCLS1, ADAM15, PTPN22, DRD4, SGIP1, AKAP5, PLSCR1, ABI1, MICAL1, MYPN, LANCL1, CD2AP, A0A8I3RV69, ZNF106, SH3BP5, AFAP1L1
